inorganic cation import across plasma membrane
Aspergillus nidulans FGSC A4, Gene Ontology annotations

The directed movement of inorganic cations from outside of a cell, across the plasma membrane and into the cytosol.

Identifier: GO:0098659
Synonyms: inorganic cation import into cell
Parent terms: is a inorganic ion import across plasma membrane
Child terms with annotated genes: zinc ion import across plasma membrane (2); calcium ion import across plasma membrane (5); nickel cation import across plasma membrane (1); ammonium import across plasma membrane (1); potassium ion import across plasma membrane (3)
Aspect: biological process
Evidence codes: IBA biological aspect of ancestor

Genes annotated directly (1):
- ANIA_08842 (protein mid1): involved in, IBA

Further genes annotated to more specific terms (11):
ANIA_01181, ANIA_05367, ANIA_05636, ANIA_06115, ANIA_08029, ANIA_09146, ANIA_10136, cch1, yvc1, zrfA, zrfB
